Organism: Homo sapiens
Source: Harmonizome dataset Pathway Commons Protein-Protein Interactions
Set type: interacting protein
Association: protein-protein associations from low-throughput or high-throughput protein-protein interaction data
Measurement: association by data aggregation

Genes (1638):
RING1, RPL10L, ARHGEF1, EXOSC6, RRBP1, DLD, SART3, SNRPB2, PDLIM7, DDOST, ROCK2, TLN2, DPF2, GYS1, DDX46, IGF2BP2, RAE1, IGHM, KIF5B, RPL27A, DDX23, RPS21, UNC45A, UBE2I, EIF3E,
UMPS, DDX52, AFG2B, ZNF281, SMN2, NUP155, WDR18, TAF5L, PRRC2C, HSPA9, HNRNPA1, SYNCRIP, HSPE1, MIF, TUBGCP2, CHMP2A, C18orf32, SKP1, COPG1, TFG, PUM2, HDAC1, RNF185, LIMA1, RNGTT,
RFX5, SFPQ, PSTPIP2, NIBAN1, KRT7, CAMK2G, DHX8, TARDBP, ILF2, U2AF2, NUP153, CAT, NFIC, GSN, CUL3, UBE2N, TTK, MAPK1, NUCLEOLIN, SERBP1, PABPN1, ARID1A, RPL11, TPP1, SDHB,
KBTBD6, EIF3F, LGMN, DYNLL1, PABPC4, PSMA3, HNRNPM, RPL13, NCAPG, PRKCSH, DDX41, ATP2A1, UBE2M, RNH1, TUBGCP3, NSF, EIF3B, CEPT1, TBKBP1, GNA14, TUBAL3, SHROOM3, VPS35, RANGAP1, CTSA,
SF3B1, BCL7C, THOC2, CHD7, ITGB4, PRKACA, OAZ2, STAG2, HASPIN, RRM1, HDAC2, HNRNPAB, RPS29, CYRIB, GTPBP4, HSP90AB4P, UQCRC2, POLD1, GTF3C1, PELO, IQGAP1, HEBP1, RAB33B, H2BC21, VTN,
APOBEC3B, OAZ3, ENAH, PRKCA, COPE, RAN, SRSF5, RPS14, PSMD7, SIRT7, HSP90AA1, CDKN2A, SERPINB13, RPL7, PSMD4, SEPTIN9, ARCN1, ELAVL1, KRT18, SNX2, ENO1, SMC2, UBE2E1, UCHL5, PIK3R4,
RPL10A, RPL10, YEATS4, STK10, ZC3HC1, GFPT2, UBE2Q1, NUDT21, CARD9, RPS3A, RBM10, LMAN2, VRK1, SRPK1, TMEM160, TUBGCP4, YTHDC2, MAGED2, ACTN1, CTNND1, PDPK1, PSMA6, PRKN, CCT8, PRKAA1,
SRSF6, SNUPN, HDAC6, MDM2, EIF4A2, ANAPC1, PRKAA2, AP2A1, AR, PRPF3, RPS8, MYO5C, ABCD1, HSPA5, CLINT1, ACTN3, SERPINB8, SERPINB12, UBE2S, HNRNPA2B1, DIDO1, CHTF18, INTS8, SNRPD3, HNRNPA3,
ATAD3C, BUB1, EIF5B, ARHGAP4, EIF3C, RPS12, AKAP8, RAB7A, CAPN2, MAPK14, APOB, RPL21, SCRIB, PSMA4, SFN, HNRNPC, H2AC4, SRP14, NIPSNAP1, INO80, AMPD1, RFC2, NUP93, DIAPH3, MLEC,
TAOK1, HNRNPH2, IPO9, ACIN1, AGO2, VPS33A, RAB1A, ILF3, PELP1, RFC4, PRDX1, SDHA, ATG7, DOCK2, SCYL2, USP15, STK24, RPS20, TGM3, GH1, RNF2, KIFBP, DLAT, HSPA1B, CKS1B,
PRDX4, PSMC3IP, TMED9, SNRNP200, UBE3C, NSMAF, ANK2, STX11, ATP6V1H, EIF4G2, KLB, EXOSC9, APBB1IP, DST, POLR3D, KRT82, GSK3B, OGDH, LYAR, HUWE1, CLASP1, YBX1, SCAMP3, DNM1, TNPO1,
AIFM1, ATAD3A, OTULINL, PSMC5, S100A16, ACTN2, RPL5, CALCOCO2, COLGALT1, PSMA8, BTAF1, EXOC1, SUGT1, HSPH1, GALK1, SMC3, SART1, EEF1G, DIMT1, EXOC7, IPO7, HLTF, NACA, PARD3, ERCC1,
SMARCC2, MARK2, ARHGEF7, NRG1, INTS13, STBD1, HTR1E, IGHG2, WDR11, LUC7L2, MARK1, TBK1, TARS1, EHMT1, PKN1, FANCI, LONP1, TUBA1B, NONO, CDKN2AIP, MTA3, PARVA, TOP1, ATXN10, AMER1,
WBP2, CBR3, CPNE3, ETFA, RNPEP, TPX2, SLC25A5, FBXO6, CAD, TRIP12, CSNK1A1, PLK1, JKAMP, SUFU, EIF3H, EXOC2, DEPDC7, HNRNPUL2, IDH1, NSUN5, MACF1, GNAS, FLNA, NUF2, NUMB,
NDUFS2, TANC2, RBM34, MCM7, DDX1, RBBP6, CAPZB, PLS3, RPLP2, RPS6KA6, PSMD13, F7, TFPT, SMURF2, ZMPSTE24, MVP, KRT1, DNAJC10, BCR, KRT6A, XRCC5, MSH2, KRT10, SRP54, EIF2S2,
NFKB1, CDK9, AFG2A, TRAPPC14, CDC26, PIGK, GART, UBA1, YY1, ANAPC7, CTPS1, IDH2, PPP1CA, ORC3, VARS1, POGZ, ZNF121, GNAI3, CNOT11, TUBB1, ATP2B3, USP24, ACTB, TIA1, PTBP3,
DOCK5, API5, GNA13, LRRC1, PLIN3, XPOT, PSMB6, PCBD1, EIF3I, CDC23, HNRNPUL1, SIK2, RAD18, RPL18, DDX19A, HADHA, CCNB1, SRP72, ATP1A1, PPT1, CORO7, USP48, OGDHL, DDX6, HACL2,
LRRC40, PSMD5, WASHC5, DYNC1LI2, CAMK2D, KPNA2, GABARAPL2, DDX20, G3BP1, GTF3C5, KPNA4, MCRS1, AGL, INSIG1, GRK3, RPL35A, MAP2K3, SEC63, FAM120A, KRT15, PMS2, USO1, POLR2A, KRT78, CIRBP,
ATM, AKAP8L, MYO1F, PABPC3, STIP1, ERLIN1, PLS1, CAND1, CDC37, HIC2, CAPG, ATP5PO, ATR, BUB3, DARS1, EEF1A1, RCN2, PSMC6, SMARCA2, PTPN2, RPS23, LRWD1, HDLBP, FERMT1, GABARAP,
AHNAK, SF3B2, SF3A1, MAPKAP1, TRA2A, XRCC6, GSDME, GATAD2B, RPS28, LMNA, SIN3A, STXBP2, PFN1, ANXA4, HIRA, STAU1, CPSF4, HEATR3, PWP1, IKBKB, PBRM1, RPLP0, FLCN, KPNB1, DNM1L,
DNM2, SRSF3, GRK2, MMS19, ALAD, KRT8, TLN1, CDK4, HADHB, RACGAP1, PSMB2, KYAT3, PCBP2, ATP2A2, RPS6KA2, TUBA3E, CAPRIN1, TNKS, CHD1L, IMPDH2, NACC1, XRCC4, U2AF1, MSH3, PSMD10,
SARS1, PSMA1, RDX, SERPINB4, PTPN14, BCAP31, FAR1, AZI2, HSPA7, EHD1, RCOR1, ATRX, TMED2, VPS51, AASS, ACTR8, PPFIA1, EBNA1BP2, ARFGEF2, COPS7A, ECD, CHD4, XPO6, CCT7, SLC25A3,
INO80E, RPL15, YAE1, RANBP6, AGRN, HSP90AB2P, SMARCA4, DUT, ALYREF, RPS6KA3, SSBP1, SF3B3, ARF4, ZFYVE16, ARF1, CTNNA1, MAD1L1, SLC25A11, HNRNPL, RALY, LPCAT1, RAB15, SHC1, NUDT1, ECT2,
DOCK8, PAK4, TSG101, MAP2K7, RBM7, POLR3E, EIF4G3, SMARCB1, RBBP4, HSPA2, UBA5, GNL3, ATG4B, KRT16, ARGLU1, KCTD12, ELF2, PPP2CB, S100A8, PCBP1, TUBA1C, U2SURP, RAD23B, RSL1D1, PRMT5,
ZNF326, USP10, CDC73, LARS1, GANAB, DNAJA2, EXOC5, GABARAPL1, ECH1, MOV10, CLTC, ATP6V1A, C1QBP, RPS6KA1, PLAA, SRPRB, SNRPD1, FLNB, ATP2B2, CCT3, NAT10, THAP1, FNIP1, HIGD1A, FIP1L1,
PGAM2, GTF3C2, COPB2, SCAF8, CANX, RACK1, HSD17B4, LPCAT2, PSMD1, PSMA2, FANCD2, ANAPC5, GEMIN6, RAD50, CIITA, RBM4, MED12L, KHDRBS1, KANSL1, CKAP4, MRE11, EPS8L2, DNAJC13, CPSF3, POLR2B,
NDUFA5, SF3A3, TGM1, PFN2, PSMB3, QPCT, INO80C, NDC80, IARS1, TIMM50, PAICS, NR2F2, SLIT2, UBA52, SEH1L, GNAT3, H1-2, RPS17, GSK3A, BRD2, ALB, DHX9, CSK, RPL17, SERPINH1,
SAMHD1, PDIA4, RPS3, S100A9, NIPBL, NUP107, SMC4, CCNA1, SPR, SRSF7, PNN, RPS2, COPS5, RPS6, PDHA1, RPS5, MAP2K4, ERLIN2, PRPF39, AHCY, NUMA1, COPS2, DDX39B, JUP, NOP56,
PRKAG2, HNRNPH1, SLC25A1, GARS1, NUP37, PUF60, RPL37A, LMO7, DDX19B, CARS1, CARM1, GNAI2, PRPF40A, FKBP8, FOSL1, LSM2, PRICKLE1, CSTF3, KIF11, SEC61A1, AQR, EEA1, PPIA, CTPS2, SLC25A24,
HNRNPF, PPP6C, TUBG1, HPRT1, RPSA, GFPT1, SEC31B, ATAD1, ALDH1B1, PRKCI, SUN2, CPSF1, CPSF6, VPS36, RUVBL1, TXN, ACTR5, RPL12, CYP2C8, ELOB, FAF2, PPP1CC, ETV6, ITPK1, SEC24B,
EIF2S1, KRT6B, WDR5, IGF2BP1, MCM5, NR2F6, CPSF7, GTPBP1, BAG6, KCNQ1, DIAPH1, ABCB7, CLIC1, ELOC, ACACA, EPPK1, CAPZA1, RXRB, NF1, MED16, CDK12, STAT1, POLR1A, VPS33B, NCAPH,
HARS1, FBXO22, YWHAB, PSMD14, TEX10, RPS24, AAK1, ATP6V1B2, HSD17B10, AP1B1, RPL7A, CPT1A, EPRS1, KRT9, SND1, DHX30, IRAK1, RPS26, P4HA1, DDX42, STAB1, NUP214, STK4, PTK2B, SCYL1,
ACTA2, PRPF19, PTGES2, RCC2, ACOX1, HNRNPR, BCKDHA, IGKV1-5, BRIX1, SENP3, EHD4, CHERP, GFAP, PPM1D, ESYT2, CAPN3, RFX1, MAP3K5, TNKS2, MCM4, PSMD6, AP2M1, NPM1, ATL3, CYRIA,
ELMO2, PSMD3, PCF11, TIAL1, COXFA4, KIF5C, IPO13, TRAPPC3, DSC1, CLP1, PRPH, PKM, DRG1, RANBP9, AIMP1, PRPF38B, CTTN, COPS3, NQO2, GNAL, HRNR, PRPF8, XPO4, SMCHD1, EIF5A,
TTC27, PFKP, ZWILCH, TNRC6B, ADRM1, TMED10, MAD2L1, KRT73, KMT2D, ARHGEF2, STAG1, FUBP1, XPO7, EIF3G, GCDH, KRT17, THOC1, RNF17, MLKL, FYTTD1, UBA7, LANCL1, SLC7A5, TAGLN2, HMGB1,
CAMKK2, XRN1, MYO1E, CDC5L, MLH1, EIF4ENIF1, PTBP1, NUP88, DOCK1, COPB1, RPTN, CRKL, PRKACB, INO80B, PURA, TRAF6, SRSF11, RPS27, OLA1, TF, SNX12, HAT1, ABCD3, SNCA, IMMT,
FBXO25, RPS11, CWC15, DHCR7, ANXA1, ARFIP1, BZW2, ERCC3, PARP4, LENG9, INSIG2, RPL6, ACLY, SRRM1, PFKL, MARK3, H4C6, KHSRP, DDX39A, HNRNPD, GNA12, LGALS7B, AP2B1, BLM, CCT2,
GSPT1, MYO15B, CUL4A, GOLGA2, RO60, PARP1, WAPL, INO80D, SNRPG, ACTR2, RBM17, HSPA1L, MORF4L1, NF2, SF3B4, FDFT1, THRAP3, EEF1D, INTS12, ULK3, RBBP7, SH3BP1, DNAJA1, HNRNPA0, PPP2R5B,
EEF1B2, LARP1, ILK, EDC4, PSMD9, PDIA6, CCNT1, CYFIP1, MED12, ABRAXAS2, ANAPC2, CYP4Z2P, HSPB1, ANAPC11, RPN1, EIF2D, LAS1L, ERAL1, SNRNP70, WDR45B, SIK3, MYH9, EFTUD2, IKBIP, DYNC1I2,
RAD21, ANXA7, PDHB, PRDX3, AP3B1, AURKB, PRCC, SSB, NFKB2, MYL6, MRPS34, IKBKE, SYN2, EXOC3, CCT6A, ATP2A3, ACTBL2, KRT3, PPP2R2B, CUL4B, IQGAP2, MATR3, AGPAT5, ALDH2, UBC,
PPP2R1B, SETX, IDH3G, ESYT1, DLST, KRT80, ECPAS, GTF2I, IRS4, RIOK1, MELK, MAP7, SEC23A, EIF5A2, DYNC1LI1, PSMB4, SNRNP40, COL8A1, TUBB4A, UBL4A, CCNE1, POLR1C, YWHAG, NUP133, MYO9A,
SRP68, SRPRA, FLG2, ACTL6A, DNM3, DAZAP1, NIF3L1, ZBTB7C, MAGEE2, BCLAF1, DNAJB6, SQOR, CHD3, PARVB, CCT4, KRT24, SRRM2, CCNA2, RPL23, PICALM, SFI1, CDK3, CKAP5, BABAM1, FLII,
TBC1D2B, TANK, SYK, NOMO1, PRMT1, MAP3K11, ATP1A3, APC, RIF1, RPLP1, PPA2, KRT2, HNRNPH3, RPS18, ATP1A4, MTREX, GPRC5A, CLTCL1, YWHAZ, SUMO1, RNF20, TNIK, CNOT12, CYFIP2, PKN2,
HNRNPU, NEDD4, PSMA5, RPL3, NDRG1, EXOC4, RPL8, KRT6C, PFKM, DSG1, RPL4, METTL13, VCP, ASAH1, NDUFS3, ANAPC4, ALDH3A2, STK33, CCT5, ACOT8, EIF4A3, KEAP1, NR2C2, DYNC1H1, CNOT1,
ITGB2, NCOR1, ATP2B1, IPO5, KRT13, HSPD1, SLC3A2, RFC3, CHLSN, ANLN, AGO1, TCP1, IDH3A, ATP2B4, ARF5, SERPINB2, FTSJ3, ARG1, EIF2B4, MTA2, ASB11, PRKAG1, CAVIN1, SRSF1, RPL14,
LDHA, MRPS22, PPP1CB, SRP9, REL, TUBA4A, LGALS3BP, PATJ, EWSR1, GSTP1, MARS1, BAZ1A, GADD45A, ANP32A, KIF5A, HSPA4, NSUN2, RPL31, SGPL1, NBR1, AMOTL2, TUFM, YWHAQ, FZR1, TUBB4B,
CTSD, EEFSEC, UBB, GULP1, PLEC, HECW1, HSP90B1, SCCPDH, TRUB1, TMOD3, KTI12, RPL13A, LRRC8C, PRR4, NOS2, COPS8, BRD7, PHB1, INTS1, GATAD2A, ARAP1, RPN2, PAXIP1, PUM1, TTN,
CHD8, SLC25A13, TAF9, SMARCC1, OXSR1, GAK, DDX17, CSNK2A1, RCBTB1, TRAPPC9, DNAJB1, OAZ1, KRT77, IQGAP3, BUB1B, PKP1, ACADM, RAD23A, SKP2, CDC16, BCAS2, RFC5, DCD, NAP1L1, UBFD1,
EPAS1, ANXA11, RELA, CSE1L, SNRPD2, NELFCD, SFXN3, PPP2R5E, RPS25, COPA, IDS, COPS4, RPL19, RGPD6, FAM91A1, YBEY, SRP19, EP400, PRPF4, EIF3D, MET, XPO5, EPDR1, PLRG1, PSMB7,
HSP90AA4P, HAUS7, EIF4A1, IDH3B, DHX15, DNAJC9, ILKAP, SSR4, NOP2, CHEK1, PGK1, NOLC1, TNFAIP2, KLHL12, HIP1R, KNL1, UBD, FUS, GEMIN5, LAMB2, MORF4L2, DCLRE1B, SMARCE1, RPL22, POF1B,
NCOR2, ADK, BID, MTHFD1, MAP1B, NIPSNAP2, PIP, NIBAN2, FBL, RPL27, PHGDH, IPO4, KARS1, SNAPC4, TRAPPC10, DDX3X, EXOSC10, TP53BP1, TUBB, MARK4, TBL1XR1, RPL30, ALDH1L2, LIMS1, LYZ,
ANAPC10, UBE2D1, KIF4A, SF3A2, PRKAB1, SUMO2, EIF3L, RAB39A, GTF3C3, SERPINB3, FBXW8, PRKAB2, CAP1, KRT5, GNB3, FEN1, PSMC2, PSMA7, CDC20, FBXW7, XPO1, MED4, DHCR24, KRT4, VIM,
PSMD12, VDAC2, RPS4X, BABAM2, KRT75, YLPM1, AXIN1, VASP, DPYSL2, RPS13, OAT, BZW1, DGAT2L7P, NCSTN, FAF1, ATP5F1A, RPS15A, SUB1, KIF27, VHL, KLC1, GYG1, SUPT16H, RNF32-DT, RPL23A,
SMARCD1, HBS1L, LDLRAP1, GLI3, ANXA2, AARS1, NXF1, M6PR, PPL, NDUFA8, USP39, UPF1, SPTBN1, NME1, CNOT3, TMPO, ERCC6L, TP53BP2, GRWD1, MOGS, SURF4, PPP2R1A, PKP3, RBM14, HTATSF1,
PPP2R5D, RPS6KA4, TP53, ORC2, MSH6, SMARCAD1, BRD8, GCN1, LIN7C, TNK1, RPS16, RPS7, CSDE1, EGFR, HACD3, RAF1, KIF21A, HNRNPK, HSP90AB1, TNK2, PRKCD, CCN1, PSMD8, PIM1, CDK2,
SLC1A5, CDK1, LARP4B, LRRC47, PPP2CA, SEPTIN7, UBN1, SLC25A12, RTCB, TOP2A, RBM15, TRAP1, PSMC1, SEC24C, PSMD11, IPO8, SPTAN1, SNW1, CLGN, TNPO2, INTS6, IK, COPS6, TRIP13, NCAPD2,
TRMT1L, DNAJA3, DTYMK, NEK9, SRSF4, AFG3L2, ASS1, CUL1, SNRPE, SREK1, MDN1, SACK1H, DSC2, FER, RAVER1, RBMXL2, ALDOC, CARD10, POLR2E, NUDC, RBM39, SNRPA, TUBB8, OPLAH, ATP5F1C,
SUCLG1, XRN2, MAPK8, BAG3, DPM1, WIZ, PSMB1, PRDX2, PLOD3, RPP30, ALDH18A1, STAT3, GOLGB1, GEMIN4, SHOC2, DCTN2, SMC1A, DSP, ARL1, G3BP2, HSP90AA2P, KRT19, DCTN1, PSMB8, EIF4G1,
SPEN, CALML5, DDR1, PSME4, H1-10, MAX, ABCF1, ADNP, CFL1, HSPA8, DDX5, BMP2K, STK3, CCNE2, NDUFS1, CPSF2, PCNT, SUPV3L1, RBBP5, SMARCA5, TWF1, NME2, CUL5, QARS, SYMPK,
EPB41L3, PAK1, AIMP2, NIP7, MYO9B, ETF1, PTBP2, ATP5MF, CHI3L1, PAAF1, GMPS, RNF146, BRD4, COPG2, PRDX6, UTRN, DDX47, ITCH, LCP1, BAX, ALDH9A1, SNRPB, RNF130, POLE, INTS3,
WDR33, ATP5F1B, PDCD6IP, GTF3C4, NCKAP1L, LETM2, ATP5MG, RPS9, HIF1A, RPS6KB2, KDM1A, H1-1, MCM6, UBE2C, ABCF3, RPL24, PSMC4, S100A11, ACTG1, FASN, EIF2S3, UPF2, USP9Y, PDIA3, SNRPA1,
PRPF6, RPS19, NFRKB, SPTLC1, GPC6, WRNIP1, PABPC1, IGF2BP3, RUVBL2, HELLS, TRRAP, PSMB5, MYC, LRPPRC, ACTG2, RBM45, GPS2, NUP210, RPS10, RBX1, PALS1, RPS27A, NUAK1, RPL36, ZNF638,
KPNA1, ENO2, EIF3A, TAF15, NCOA7, GNAO1, CNOT10, TAF12, TXNL1, GAPDH, ACTN4, CSTB, TRAF4, MPP2, USP14, UBR2, TECR, DDB1, CALR, H2BC13, PPP2R5C, MCM2, ATP1A2, RBMX, ACTR1A,
DDX21, SRSF2, YWHAE, EEF1A2, NELFB, TPR, RARS1, MPDZ, SRRT, SNRPC, PRP4K, EEF2, HSPA12A, EZR, SEM1, RPL18A, SEC23B, KTN1, SQSTM1, WDR77, CDC27, ELP1, PSMD2, MCM3, AURKA,
TRIM21, HNRNPDL, ATP4A, YBX3, DOK1, APEH, MYBBP1A, TOX4, MBD3, RANBP2, ERGIC3, CAMK1D, PPP2R5A, TXNRD2, KRT14, SSUH2, KRT76, NBN, PPP2R2A, NRDC, TUBB3, ATG3, SEC24A, ATXN1, TENM3,
MDH2, KIF2C, STRAP, MAP2K2, PRKDC, SCFD2, PLOD1, DMAP1, IKBKG, FHOD1, TRIM28, BTRC, HSPA6

Gene list: PSMC3
proteasome (prosome, macropain) 26S subunit, ATPase, 3. The 26S proteasome is a multicatalytic proteinase complex with a highly ordered structure composed of 2 complexes, a 20S core and a 19S regulator. The 20S core is composed of 4 rings of 28 non-identical subunits; 2 rings are composed of 7 alpha subunits and 2 rings are composed of 7 beta subunits. The 19S regulator is composed of a base, which contains 6 ATPase subunits and 2 non-ATPase subunits, and a lid, which contains up to 10 non-ATPase subunits. Proteasomes are distributed throughout eukaryotic cells at a high concentration and cleave peptides in an ATP/ubiquitin-dependent process in a non-lysosomal pathway. An essential function of a modified proteasome, the immunoproteasome, is the processing of class I MHC peptides. This gene encodes one of the ATPase subunits, a member of the triple-A family of ATPases that have chaperone-like activity. This subunit may compete with PSMC2 for binding to the HIV tat protein to regulate the interaction between the viral protein and the transcription complex. A pseudogene has been identified on chromosome 9. [provided by RefSeq, Jul 2008] (NCBI Entrez Gene Database, 5702)
Link: http://www.ncbi.nlm.nih.gov/gene/5702
